Organism: Homo sapiens
Source: MSigDB 2026.2.Hs, Human Phenotype Ontology

Members (244):
ABCA4, ACOX1, ADAM9, ADAR, ADGRV1, AFG3L2, AGBL5, AGK, AHI1, AHR, AIPL1, ALG3, ALMS1, ARHGEF18, ARL2BP, ARL3, ARL6, ARSG, ATF6, BBIP1, BBS1, BBS10, BBS12, BBS2, BBS4,
BBS5, BBS7, BBS9, BEST1, CA4, CABP4, CACNA1F, CACNA2D4, CAPN5, CC2D2A, CDH23, CDHR1, CEP104, CEP19, CEP290, CEP78, CERKL, CFAP20, CFAP410, CFAP418, CHM, CLCC1, CLN3, CLN8, CLRN1,
CNGA1, CNGA3, CNGB1, CNGB3, COL25A1, COQ8B, CRB1, CRX, CWC27, CYP4V2, DHDDS, DHX38, DNAJC30, DRAM2, EMC1, ESPN, EYS, FAM161A, FDXR, FLVCR1, FOXC1, FSCN2, FSD1L, GDF6, GNAT2,
GNB5, GRK1, GTPBP2, GUCA1A, GUCA1B, GUCY2D, HADHA, HARS1, HGSNAT, HKDC1, HSD17B4, IDH3A, IDH3B, IFT140, IFT172, IFT27, IFT43, IFT74, IFT88, IMPDH1, IMPG1, IMPG2, INPP4A, IQCB1, KCNJ13,
KIAA1549, KIF21A, KIF3B, KIZ, KLHL7, LARGE1, LCA5, LRAT, LRIT3, LZTFL1, MAK, MCOLN1, MERTK, MFRP, MFSD8, MKKS, MKS1, MT-ATP6, MT-CO1, MT-CO3, MT-CYB, MT-ND1, MT-ND2, MT-ND4, MT-ND4L,
MT-ND5, MT-ND6, MT-TS2, MYO7A, NDUFS2, NEK2, NMNAT1, NOTCH3, NPHP1, NR2E3, NRL, NUP54, NUP62, OFD1, OPN1LW, OPN1MW, OPN1SW, OTX2, PAX6, PCARE, PCDH15, PCYT1A, PDE6A, PDE6B, PDE6C,
PDE6D, PDE6G, PDE6H, PDZD7, PEX1, PEX12, PHOX2A, PIEZO2, PITPNM3, PNPLA6, POC1B, POGZ, POMGNT1, PPT1, PRCD, PROM1, PRPF3, PRPF31, PRPF4, PRPF6, PRPF8, PRPH2, RAB28, RAX2, RBP3,
RD3, RDH12, RDH5, RDH8, REEP6, RGR, RHO, RIMS1, RLBP1, RNF216, RNU4-2, RNU6-1, RNU6-2, RNU6-8, RNU6-9, ROM1, RP1, RP1L1, RP2, RP9, RPE65, RPGR, RPGRIP1, RS1, SAG,
SAXO6, SCAPER, SCLT1, SDCCAG8, SEMA4A, SLC25A4, SLC7A14, SNRNP200, SPATA7, SSBP1, SUCLA2, TBC1D32, TIMM8A, TIMP3, TKFC, TLCD3B, TMEM216, TOPORS, TPP1, TRIM32, TRIM44, TRPM1, TTC8, TTLL5, TUB,
TUBA1A, TUBB2B, TUBB3, TUBB4B, TULP1, UBAP1L, UNC119, USH1C, USH1G, USH2A, USP45, VCAN, VSX1, WDPCP, WHRN, WWOX, ZNF408, ZNF513, ZNF699

Gene list: HP_ABNORMAL_ELECTRORETINOGRAM
Abnormal electroretinogram. Any abnormality of the electrical responses of various cell types in the retina as measured by electroretinography. [https://orcid.org/0000-0002-0736-9199]
Exact source: HP:0000512
